# regulation of intracellular estrogen receptor signaling pathway (GO:0033146)

Organism: Homo sapiens
Source: miEAA, GO Annotations indirect mature

microRNAs (145):
hsa-let-7e-5p, hsa-miR-103a-3p, hsa-miR-1207-5p, hsa-miR-122-3p, hsa-miR-1245b-5p, hsa-miR-1249-5p, hsa-miR-128-1-5p, hsa-miR-128-2-5p, hsa-miR-1285-3p, hsa-miR-1287-5p, hsa-miR-1288-5p, hsa-miR-129-5p, hsa-miR-1296-3p, hsa-miR-1298-3p, hsa-miR-1343-3p, hsa-miR-149-3p, hsa-miR-155-5p, hsa-miR-15a-5p, hsa-miR-15b-5p, hsa-miR-16-5p, hsa-miR-181a-5p, hsa-miR-181b-5p, hsa-miR-181c-5p, hsa-miR-181d-5p, hsa-miR-1827,
hsa-miR-184, hsa-miR-1909-3p, hsa-miR-192-5p, hsa-miR-194-3p, hsa-miR-195-5p, hsa-miR-1976, hsa-miR-203a-3p, hsa-miR-208a-5p, hsa-miR-208b-5p, hsa-miR-21-5p, hsa-miR-215-5p, hsa-miR-221-5p, hsa-miR-223-3p, hsa-miR-2355-5p, hsa-miR-26b-5p, hsa-miR-27a-3p, hsa-miR-27a-5p, hsa-miR-27b-3p, hsa-miR-27b-5p, hsa-miR-3074-5p, hsa-miR-30a-5p, hsa-miR-3124-3p, hsa-miR-3131, hsa-miR-3142, hsa-miR-3187-5p,
hsa-miR-335-3p, hsa-miR-335-5p, hsa-miR-339-5p, hsa-miR-3614-3p, hsa-miR-3660, hsa-miR-3663-5p, hsa-miR-3688-3p, hsa-miR-3691-3p, hsa-miR-378a-5p, hsa-miR-378g, hsa-miR-382-5p, hsa-miR-3942-3p, hsa-miR-424-5p, hsa-miR-4256, hsa-miR-4279, hsa-miR-4283, hsa-miR-4297, hsa-miR-4421, hsa-miR-4436a, hsa-miR-4486, hsa-miR-451b, hsa-miR-4526, hsa-miR-4691-5p, hsa-miR-4700-3p, hsa-miR-4722-3p,
hsa-miR-4728-5p, hsa-miR-4762-3p, hsa-miR-4763-3p, hsa-miR-495-5p, hsa-miR-497-5p, hsa-miR-5000-3p, hsa-miR-5093, hsa-miR-5100, hsa-miR-5189-5p, hsa-miR-542-5p, hsa-miR-548ac, hsa-miR-548ae-3p, hsa-miR-548ah-3p, hsa-miR-548aj-3p, hsa-miR-548am-3p, hsa-miR-548aq-3p, hsa-miR-548bb-3p, hsa-miR-548d-3p, hsa-miR-548h-3p, hsa-miR-548j-3p, hsa-miR-548x-3p, hsa-miR-548z, hsa-miR-5581-5p, hsa-miR-5582-3p, hsa-miR-5696,
hsa-miR-5697, hsa-miR-5699-3p, hsa-miR-579-3p, hsa-miR-593-3p, hsa-miR-611, hsa-miR-612, hsa-miR-6131, hsa-miR-664b-3p, hsa-miR-6719-3p, hsa-miR-6721-5p, hsa-miR-6722-3p, hsa-miR-6727-3p, hsa-miR-6728-3p, hsa-miR-6730-3p, hsa-miR-6734-3p, hsa-miR-6742-5p, hsa-miR-6747-3p, hsa-miR-6749-3p, hsa-miR-6756-3p, hsa-miR-6757-5p, hsa-miR-6777-5p, hsa-miR-6783-3p, hsa-miR-6785-5p, hsa-miR-6790-3p, hsa-miR-6792-3p,
hsa-miR-6797-5p, hsa-miR-6808-5p, hsa-miR-6818-3p, hsa-miR-6821-3p, hsa-miR-6838-5p, hsa-miR-6843-3p, hsa-miR-6848-3p, hsa-miR-6860, hsa-miR-6877-5p, hsa-miR-6883-5p, hsa-miR-6889-5p, hsa-miR-6893-5p, hsa-miR-6895-3p, hsa-miR-7112-5p, hsa-miR-7113-3p, hsa-miR-7152-5p, hsa-miR-744-3p, hsa-miR-8073, hsa-miR-92a-3p, hsa-miR-940
